# Inflammatory Bowel Diseases

Organism: Homo sapiens
Source: DisGeNET, curated associations
Class: Disease or Syndrome

Associated genes (35):
- IL10 (interleukin 10): score 0.70; CTD; 3 papers
- TNF (tumor necrosis factor): score 0.60; CTD; 2 papers
- TNFSF15 (TNF superfamily member 15): score 0.50; CTD; 1 papers
- ATG16L1 (autophagy related 16 like 1): score 0.50; CTD; 1 papers
- NOD2 (nucleotide binding oligomerization domain containing 2): score 0.50; CTD; 3 papers
- CARD9 (caspase recruitment domain family member 9): score 0.50; CTD; 1 papers
- IL23R (interleukin 23 receptor): score 0.50; CTD; 3 papers
- IRGM (immunity related GTPase M): score 0.50; CTD; 1 papers
- INAVA (innate immunity activator): score 0.42; CTD; 1 papers
- IL18RAP (interleukin 18 receptor accessory protein): score 0.41; CTD; 1 papers
- XIAP (X-linked inhibitor of apoptosis): score 0.40; GENOMICS_ENGLAND; 1 papers
- ICAM1 (intercellular adhesion molecule 1): score 0.40; CTD; 1 papers
- IL6 (interleukin 6): score 0.40; CTD; 0 papers
- IL10RA (interleukin 10 receptor subunit alpha): score 0.40; GENOMICS_ENGLAND; 1 papers
- PLCG2 (phospholipase C gamma 2): score 0.40; CTD; 1 papers
- PTGS2 (prostaglandin-endoperoxide synthase 2): score 0.40; CTD; 1 papers
- TGFB1 (transforming growth factor beta 1): score 0.40; CTD; 1 papers
- PTPN22 (protein tyrosine phosphatase non-receptor type 22): score 0.40; CTD; 1 papers
- MUC19 (mucin 19, oligomeric (gene/pseudogene)): score 0.40; CTD; 1 papers
- APC (APC regulator of Wnt signaling pathway): score 0.37; CTD; 1 papers
- IL10RB (interleukin 10 receptor subunit beta): score 0.36; GENOMICS_ENGLAND; 1 papers
- SLC11A1 (solute carrier family 11 member 1): score 0.35; CTD; 1 papers
- MAGI2 (membrane associated guanylate kinase, WW and PDZ domain containing 2): score 0.34; GENOMICS_ENGLAND; 1 papers
- DEFA5 (defensin alpha 5): score 0.33; CTD; 1 papers
- ITGA4 (integrin subunit alpha 4): score 0.32; CTD; 1 papers
- SFRP2 (secreted frizzled related protein 2): score 0.32; CTD; 1 papers
- RASSF1 (Ras association domain family member 1): score 0.32; CTD; 1 papers
- ITGAL (integrin subunit alpha L): score 0.31; CTD; 1 papers
- SFRP1 (secreted frizzled related protein 1): score 0.31; CTD; 1 papers
- VNN1 (vanin 1): score 0.31; CTD; 1 papers
- APC2 (APC regulator of Wnt signaling pathway 2): score 0.31; CTD; 1 papers
- HPS1 (HPS1 biogenesis of lysosomal organelles complex 3 subunit 1): score 0.30; GENOMICS_ENGLAND; 1 papers
- ITGB8 (integrin subunit beta 8): score 0.30; CTD; 1 papers
- CUL2 (cullin 2): score 0.30; CTD; 1 papers
- SLAMF8 (SLAM family member 8): score 0.30; CTD; 1 papers

UMLS: C0021390
